# collagen type X trimer

Organism: Rattus norvegicus
Source: Gene Ontology annotations
Aspect: cellular component
Evidence codes: IBA biological aspect of ancestor; ISO sequence orthology

A collagen homotrimer of alpha1(X) chains; type X collagen triple helices form hexagonal networks (sheets).

Genes annotated directly (1):
- Col10a1 (collagen type X alpha 1 chain): part of, IBA; ISO

Identifier: GO:0005599
Parent terms: is a network-forming collagen trimer; part of hexagonal collagen network
